# TMEM200C

Organism: Homo sapiens
Source: miEAA, miRTarBase mature

microRNAs (25):
hsa-miR-144-5p, hsa-miR-4526, hsa-miR-519b-3p, hsa-miR-4796-3p, hsa-miR-106a-5p, hsa-miR-935, hsa-miR-4693-5p, hsa-miR-4502, hsa-miR-106b-5p, hsa-miR-20b-5p, hsa-miR-497-3p, hsa-miR-3660, hsa-miR-3682-3p, hsa-miR-17-5p, hsa-miR-519c-3p, hsa-miR-526b-3p, hsa-miR-3609, hsa-miR-519a-3p, hsa-miR-6730-3p, hsa-miR-95-5p, hsa-miR-20a-5p, hsa-miR-93-5p, hsa-miR-6719-3p, hsa-miR-519d-3p, hsa-miR-548ah-5p
